intestinal type L enteroendocrine cell differentiation
Rattus norvegicus, Gene Ontology annotations

The process in which relatively unspecialized cells acquire specialized structural and/or functional features of an intestinal type L enteroendocrine cell. Intestinal type L enteroendocrine cells are found in ileum and large intestine and secrete glucagon-like peptides.

Identifier: GO:7770023
Parent terms: is a enteroendocrine cell differentiation; is a intestinal epithelial cell differentiation
Aspect: biological process
Evidence codes: IEA electronic annotation; ISO sequence orthology; ISS sequence or structural similarity

Genes annotated directly (1):
- Arx (aristaless related homeobox): involved in, ISS; IEA; ISO
